# regulation of cell differentiation

Organism: Homo sapiens
Source: Harmonizome dataset GO Biological Process Annotations 2023
Set type: biological process
Association: gene-biological process associations from curated gene annotations
Measurement: association by literature curation

Any process that modulates the frequency, rate or extent of cell differentiation, the process in which relatively unspecialized cells acquire specialized structural and functional features. (Gene Ontology, GO_0045595)

Genes (194):
ACTB, ACTL6A, ACTL6B, AKR1B1, ALK, ALOX15B, ALOX5, ANP32B, APC, APC2, APLF, ARID1A, ARID1B, ARID2, ATF4, BCL7A, BCL7B, BCL7C, BDNF, BICRA, BICRAL, BIN1, BIRC2, BLTP1, BRD7,
BRD9, CAMK1, CASZ1, CCN2, CD24, CDK5R1, CDK5RAP1, CDK5RAP2, CDK5RAP3, CDK6, CDK9, CEBPB, CEBPD, CHD3, CHD4, CLASP1, CLASP2, CSF1, CTNNB1, DAG1, DDX17, DDX5, DLL1, DLX1, DLX2,
DPF1, DPF3, EDN3, EIF2AK2, ELL3, EMP2, EPHA3, FADS1, FES, FGF8, FGFR1, FGFR2, FLOT2, GATA3, GATAD2A, GATAD2B, GCM1, GDNF, GNB3, GPS2, GREM1, GSK3B, HDAC1, HDAC2, HEMGN,
HES5, HEY1, HEY2, HOPX, HSP90AB1, ID2, IGF2, INS, INSM1, ISL1, KLF4, KLHL41, KLK6, LEF1, LIF, LTK, MBD3, MBOAT2, MCRIP1, MDK, MEGF10, MOSMO, MTA1, MTA2, MTA3,
NANOG, NELL1, NEUROD1, NEUROD4, NF1, NGF, NLGN1, NOTCH4, NR1D1, NR1D2, NREP, NSUN2, NTF3, NTF4, OCIAD1, OR10J5, PA2G4, PBRM1, PDCD2, PHF10, PHLDB1, PHLDB2, PLEKHB1, PLEKHB2, POU4F2,
PPP1R13L, PPP2CA, PPP2R1A, PRAME, PRKACA, PTBP1, PTHLH, PTK2, PTPRR, RAF1, RBBP4, RBBP7, RELN, REST, ROCK1, RORC, RPS6KA1, RPS6KA3, RUNX1, RUNX2, RUNX3, SCIN, SERPINF2, SHH, SIK1,
SINHCAF, SIX1, SLC6A6, SMAD7, SMARCA2, SMARCA4, SMARCB1, SMARCC1, SMARCC2, SMARCD1, SMARCD2, SMARCD3, SMARCE1, SMOC1, SMYD5, SNAI2, SPOCK2, SRF, SS18, ST7, SUPT6H, SUZ12, TAF8, TBX1, TCFL5,
TENT5C, TFAP2A, TFAP2B, TGFB1, TGFBR1, TIAM1, TNF, TNR, TNXB, TRIP4, TRPS1, UQCC2, VHL, YWHAG, YWHAH, ZFHX2, ZFHX3, ZFP36L1, ZNF268

Link: http://amigo.geneontology.org/amigo/term/GO_0045595
